Organism: Rattus norvegicus
Source: Rat Genome Database disease ontology annotations
Evidence codes: ISO sequence orthology

Genes annotated directly (1):
- Eno3 (enolase 3): ISO from CTD; ISO from OMIM; ISO from ClinVar PMID:25267339

Disease: glycogen storage disease XIII
A glycogen storage disease that has material basis in homozygous or compound heterozygous mutation in the ENO3 gene, which encodes beta-enolase, on chromosome 17p13.
Identifier: DOID:0061288
Synonyms: ENO3-RELATED CONDITION; Enolase 3 Deficiency; Enolase-Beta Deficiency; GLYCOGEN STORAGE DISEASE DUE TO MUSCLE BETA-ENOLASE DEFICIENCY; GSD13; GSD XIII
Parent terms: is a autosomal recessive disease; is a glycogen storage disease
